# TG(22:0/22:5(7Z,10Z,13Z,16Z,19Z)/20:2n6)

Organism: Homo sapiens
Source: Harmonizome dataset HMDB Metabolites of Enzymes
Set type: metabolite
Association: protein-metabolite associations by manual literature curation
Measurement: association by literature curation

Genes (34):
- APOA1 (apolipoprotein A1)
- APOA4 (apolipoprotein A4)
- APOA5 (apolipoprotein A5)
- APOB (apolipoprotein B)
- APOC3 (apolipoprotein C3)
- APOE (apolipoprotein E)
- CD36 (CD36 molecule (CD36 blood group))
- CEL (carboxyl ester lipase)
- CES1 (carboxylesterase 1)
- CETP (cholesteryl ester transfer protein)
- CPT1A (carnitine palmitoyltransferase 1A)
- CPT1B (carnitine palmitoyltransferase 1B)
- CPT2 (carnitine palmitoyltransferase 2)
- DGAT1 (diacylglycerol O-acyltransferase 1)
- DGAT2 (diacylglycerol O-acyltransferase 2)
- LIPA (lipase A, lysosomal acid type)
- LIPC (lipase C, hepatic type)
- LIPE (lipase E, hormone sensitive type)
- LIPF (lipase F, gastric type)
- LIPG (lipase G, endothelial type)
- LPL (lipoprotein lipase)
- MGLL (monoglyceride lipase)
- MOGAT1 (monoacylglycerol O-acyltransferase 1)
- MOGAT2 (monoacylglycerol O-acyltransferase 2)
- MOGAT3 (monoacylglycerol O-acyltransferase 3)
- MTTP (microsomal triglyceride transfer protein)
- P4HB (prolyl 4-hydroxylase subunit beta)
- PLB1 (phospholipase B1)
- PNLIP (pancreatic lipase)
- PNLIPRP1 (pancreatic lipase related protein 1)
- PNLIPRP2 (pancreatic lipase related protein 2 (gene/pseudogene))
- PNPLA3 (patatin like domain 3, 1-acylglycerol-3-phosphate O-acyltransferase)
- PNPLA4 (patatin like domain 4, phospholipase and triacylglycerol lipase)
- SLC27A1 (solute carrier family 27 member 1)

Link: http://www.hmdb.ca/metabolites/HMDB46943
